Organism: Mus musculus (genes given as human orthologs)
Source: Harmonizome dataset ChEA Transcription Factor Binding Site Profiles
Set type: transcription factor binding site profile
Association: gene-transcription factor binding site profile associations from low-throughput or high-throughput transcription factor functional studies
Measurement: association by data aggregation

Genes (706):
NUP153, KCNK6, C6orf120, ZNF462, AKAP10, NOTCH2, SAR1A, ASPSCR1, MRPL14, WDR18, CAPG, TOMM20, HTR5A, UBE2F, TUFT1, LYRM4, TNFSF11, TRH, KLRG1, CLDN12, NAT8B, LEMD2, TOM1L2, SREBF1, MDH1,
TMEM88, SLC4A2, RUNDC1, MAD2L1BP, DYNC2I1, DTD2, SHISA2, SNRPA1, RBMY1A1, CCDC177, ADCK2, OSBPL1A, QRICH1, AS3MT, ANAPC1, CDK5, BUD13, ERCC2, CNIH4, PEDS1, FMO5, ACSS2, GJA10, MKLN1, UBR2,
SLC25A25, TFEB, LIPI, SHOC2, HARBI1, RMND1, EPS15, YPEL4, TXNDC12, LPIN1, KIF3B, PGAP4, RBSN, CACNA2D2, ZNF260, ADCY1, INAVA, POLR2M, RPS6KA1, UBE2V1, IFT20, SMDT1, MTOR, SUGP1, XRCC1,
TOR2A, AP2M1, JUN, PLXND1, FHIT, CASP3, DDX49, RPP40, HPSE, PRCC, NAA38, TEX2, NTRK2, NSUN2, RDH10, MAT2A, ASPDH, LACTB2, ABCC6, PES1, PPP1R15A, FERMT2, SCPEP1, PRP4K, FGFR3,
BRICD5, ZNF566, GPER1, BPNT1, NRTN, KPNA2, UNK, DRAP1, RNF152, STAU2, CATSPERG, NTSR2, PCOLCE2, PAQR9, SNAP23, RBM28, SCD, TMEM202, RPS6KB2, TLL2, NEDD4L, DDAH1, BMF, GPAM, LRRC9,
MFN2, IFT74, ARHGEF12, CUTC, NFKBIB, TTYH1, CDH20, TMTC1, ADAM23, EDEM1, GUCY1A1, SPECC1, PABPC4, KIF21B, TOR1AIP1, LRRN1, UBC, TMEM39A, TMEM134, GREM2, SLC25A37, GABARAP, TMEM131, ZNF565, ESYT2,
VAV2, GPHN, CENPO, ARID3A, HUS1B, KIF13A, SPHK2, EIF3E, VMAC, FLRT2, LHX9, DDX20, MTFR1, GNPNAT1, FBXL19, TMEM17, WDR74, FGD4, PHF12, ZNF575, HOXC13, COPE, CENPT, HEY1, BORCS7,
RGS16, TSPYL1, LRPPRC, LPP, LNX2, SKP2, RPL18, NENF, TM9SF3, PIM1, FXYD4, KCTD14, GFOD1, ERF, TRMT10B, TGFBI, RPL7A, TRMT2A, PYGL, SPDL1, PEX2, S1PR4, MAX, NAT8, GNG12,
R3HDM1, PPID, SEL1L, KLF3, HEATR5A, BTF3L4, ARIH1, DYNLT4, OSCP1, EHBP1, IFIT2, C8orf34, MSRA, TMEM115, SERPINC1, PLEKHG2, CDH16, CAPN15, QARS, UACA, RNF4, PDK1, NDST1, SMAD6, OSBPL11,
AGTPBP1, NUP93, PTCH2, ABCC2, ZNF436, NETO1, PLEC, VPS72, THRSP, LRRK1, NUDT13, MRPS16, KCNA5, ALDH2, CA5A, ZZZ3, KAT14, COQ2, DCPH1, RNF38, FBXL22, UNG, POFUT1, ARHGEF7, PAG1,
NUDCD1, SEZ6L2, NRN1L, GRM7, PNPT1, WNT10B, LENG8, PEX14, FBXL9P, NFATC1, MYSM1, TAB2, WDPCP, UST, CCDC57, RAPGEF4, PDCD4, DDOST, PNRC1, SF3B2, IRAK3, PLOD1, RIN2, SRD5A1, ARMC1,
EEIG1, ATP6V1E2, STX1B, EPRS1, SMARCAL1, RBL2, POU6F1, ATF3, EIF2B4, PIGZ, ABHD11, RAB39B, TNFAIP1, PUF60, SLC45A1, MKNK2, GAL3ST3, ZBTB7C, SCARB2, PACSIN3, CUL4A, RNF207, NVL, PRH1, CYP4F22,
C1orf54, MRPS28, GADD45A, AIP, NOTUM, ZDHHC5, PPP2R5B, MXI1, CSTB, TPR, THOC6, RORA, TMEM208, FOXN4, HERPUD2, CASP7, MBNL2, FGF22, COMMD9, MRPS35, RPS27A, FN1, TCN2, FAM20B, TYRP1,
GRM4, POLE3, RALYL, CCT8, SNRPC, KBTBD2, RND1, CSNK2A1, POGLUT1, CADM1, HEYL, GABRD, R3HCC1L, SERPINA5, PTPRD, CEBPA, CLCN3, CLPX, ASB15, MYO1G, NAIF1, LMNB2, CDIPT, ATP5MC3, SMU1,
ERN1, AFG1L, TFPT, PECAM1, ANKRD17, CASKIN1, NUP54, MCMBP, PRR14, CILK1, FRMD8, ARHGEF37, ZFP36, PSKH1, UTP14C, ARFGAP2, SCARB1, RPS28, BCL10, ANGEL1, TOR3A, LEP, BHLHE40, FASN, CSNK2B,
H3-3B, PAX1, TRMT10A, SNX17, DYNC1H1, GSK3A, ATP6V1D, KCNK5, FMN2, PLS3, TMCO4, TPT1, GSDMA, TMEM129, C1orf216, SCRIB, ANKRD28, CTDP1, LMLN, MAPK6, REP15, LETM1, YIF1B, RTN1, STARD13,
CSNK1A1, NCLN, DFFA, SYT3, PHF23, EMC2, GRINA, ERH, TECTB, GRK4, BRI3BP, ENY2, STRADB, SULF1, TMEM167B, XKR9, RC3H1, CLP1, TMBIM4, PDP2, MREG, TBC1D2, SKI, LSM5, GTPBP2,
IRF2, CHMP4B, RSPH6A, DZANK1, BANP, AGAP1, DMRTC2, SIRT6, PGLYRP2, BZW1, HOMER3, ZBTB7B, RPS19, COIL, RTN4, APH1A, PPP6C, LMBRD2, DNAJC9, CFAP69, HINT3, RAD23B, TMEM147, ESR1, SPPL2A,
SNX3, WDR27, GAD2, PHB1, ALDOB, ZFAND2A, PSMB2, GNG2, TMEM158, RTP1, PIP5K1A, INKA2, MMACHC, NTF3, FLAD1, CTIF, NCBP2, NGFR, SAMSN1, BCL2L11, EPAS1, LRRN4CL, ROBO2, PGC, RBM6,
TNFRSF1B, RPL36, HSPB3, ABHD17A, IMPACT, FNTB, PPM1B, SH2D3C, TNNT1, MOGAT1, MALT1, MAPKAPK5, ZNF106, EXTL1, TAF13, B4GALT1, CALCOCO1, ALDH18A1, HSD17B2, TAAR9, ITPR1, FUT8, CILP, USP9Y, IPO5,
ZNF704, LAMTOR2, TIMM13, DAPK2, TBC1D10C, CHD9, PRKCZ, RANBP1, LEO1, NCOA1, NRAP, QSOX1, LAMP1, NDUFB2, PODXL, MYZAP, IRF2BPL, UBQLN4, DECR2, MTIF3, SLIT3, RAMP1, PHETA2, LSM10, SNX1,
COX18, JOSD2, KIF17, GPR85, AMBRA1, SIRT5, POLR1G, CTNNBIP1, EIF2S1, STAU1, YIPF1, GSS, LBX1, MAP2K4, RPL22, C11orf68, C1orf159, BCL6, EFNA1, FAU, DYNC1I2, DLG2, TCEA3, MAU2, AKR1B1,
TFCP2L1, NOP14, PLEKHB1, LRRC4B, DNM1L, HCFC1R1, PTPRG, LZIC, RNF186, LIPA, FOXO3, BOK, TIMM21, GGT7, RAP2A, RPS15, ERVFRD-1, BCL2, SEC61A1, HMX2, ERI1, STX4, ZNF18, PXDC1, WNT4,
HSPA13, DHX37, DVL3, PRPF31, ANKRD24, PTGES2, BUB1B, MTTP, BLOC1S4, NDUFA5, LARS2, RNASEH2A, M6PR, BTRC, PANK4, FAM168A, PPP1R13L, SMAD5, ERRFI1, SEZ6, NDC1, AACS, TRIM9, APOE, CCDC59,
SUMF1, BYSL, SMYD1, PHKG2, HDGF, ADAM30, SEC23IP, RANGAP1, CCDC90B, RAB1B, GNG4, SDR42E1, ACACB, CDCA3, SDCCAG8, MRPL49, SLC35B4, APBB1IP, RBMS3, SCYL1, CNGA3, MED22, ZFYVE28, SRSF5, GRIK4,
ODAD1, TCF15, SOCS3, FOXA3, ZBTB40, SH3BP4, TBC1D1, KLC2, CEBPG, SNX18, CRTAC1, B3GALNT2, STX7, SLC3A2, WNT8B, STK25, PSMD3, GAPDHS, LCTL, POLRMT, FGD2, GNE, CLEC11A, PPA1, MRM2,
ACLY, RTRAF, CYP51A1, IGFBP1, GRIN1, MED20, USP5, KRCC1, INSIG1, NCOR2, KBTBD12, AZI2, GALNT15, TMTC3, ST6GAL1, TM2D3, ALKBH8, LRP1B, PRKAB2, PLIN2, DDX27, DSE, PPP1R3A, CLDN3, SUSD6,
UBXN1, PUS10, NEK7, PRDX2, SLC25A30, NDUFA7, ACKR2, MAD1L1, ZBTB21, RGS8, CIAO2A, ZNF341, MON1A, PPP4R3B, RNF115, TRAK2, FBXO4, MAN1B1, C9orf43, BUB3, ZNF729, ATG2A, RNGTT, CDC50A, PAFAH2,
SLC35B3, DAZAP2, PURB, THAP11, CSGALNACT2, RRP1

Gene list: SREBP1-19666523-LIVER-FROM-C57BL-MICE-MOUSE
Study: PMID:19666523
